Relations of Homo sapiens DNLZ in curated interaction databases, through Pathway Commons

DNLZ interacts with ACTBL2 (IntAct/BioGRID) [PMID 28514442, 33961781]; ADIPOQ (BioGRID) [PMID 33961781]; ATG7 (IntAct/BioGRID) [PMID 28514442]; ATPAF2 (IntAct/BioGRID) [PMID 28514442, 33961781]; AURKAIP1 (IntAct/BioGRID) [PMID 28514442, 33961781]; CCL14 (IntAct/BioGRID) [PMID 28514442, 33961781]; CCL3 (BioGRID) [PMID 33961781]; CDK18 (BioGRID) [PMID 26186194, 28514442, 33961781]; COL6A2 (BioGRID) [PMID 33961781]; COX7A2 (IntAct/BioGRID) [PMID 28514442, 33961781]; CPQ (BioGRID) [PMID 33961781]; ECHDC2 (IntAct/BioGRID) [PMID 26186194, 28514442, 33961781]; GALC (BioGRID) [PMID 33961781]; GPIHBP1 (BioGRID) [PMID 33961781]; HINT2 (BioGRID) [PMID 33961781]; HSPA9 (IntAct/BioGRID) [PMID 22162012, 28514442, 33961781]; HUS1B (IntAct/BioGRID) [PMID 28514442, 33961781]; ISOC2 (IntAct/BioGRID) [PMID 28514442, 33961781]; LAMTOR5 (BioGRID) [PMID 33961781]; LDHAL6B (IntAct/BioGRID) [PMID 28514442, 33961781]; LDHD (BioGRID) [PMID 33961781]; MRPL37 (IntAct/BioGRID) [PMID 28514442, 33961781]; PDE12 (BioGRID) [PMID 33961781]; PDK3 (IntAct/BioGRID) [PMID 28514442, 33961781]; PLA1A (IntAct/BioGRID) [PMID 28514442, 33961781].
DNLZ interacts with SERPINB11 (IntAct/BioGRID) [PMID 26186194, 28514442, 33961781]; SGK3 (BioGRID) [PMID 33961781]; SLC25A22 (IntAct/BioGRID) [PMID 26186194, 28514442, 33961781]; SPCS3 (BioGRID) [PMID 33961781]; SUCLA2 (IntAct/BioGRID) [PMID 28514442, 33961781]; TUBB1 (IntAct/BioGRID) [PMID 28514442].